Organism: Canis lupus familiaris
Source: Gene Ontology annotations
Aspect: biological process
Evidence codes: IEA electronic annotation

Genes annotated directly (1):
- GATA4 (GATA binding protein 4): involved in, IEA

GO term: negative regulation of connective tissue replacement
Any process that stops, prevents or reduces the frequency, rate or extent of connective tissue replacement.
Identifier: GO:1905204
Synonyms: down regulation of connective tissue replacement; down-regulation of connective tissue replacement; downregulation of connective tissue replacement
Parent terms: is a negative regulation of tissue remodeling; is a regulation of connective tissue replacement
Regulates: negatively regulates connective tissue replacement
